Heterodontus portusjacksoni: curated Gene Ontology annotations
Source: UniProt-GOA
Evidence codes: ISS sequence or structural similarity

sarcoplasm (cellular component, GO:0016528)
- mb (Myoglobin): located in, ISS

nitrite reductase activity (molecular function, GO:0098809)
- mb: enables, ISS

oxygen carrier activity (molecular function, GO:0005344)
- mb: enables, ISS

peroxidase activity (molecular function, GO:0004601)
- mb: enables, ISS

removal of superoxide radicals (biological process, GO:0019430)
- mb: involved in, ISS
